Set: base conversion or substitution editing
Species: Homo sapiens
Database: Harmonizome dataset GO Biological Process Annotations 2025
Description: Any base modification or substitution events that result in alterations in the coding potential or structural properties of RNAs as a result of changes in the base-pairing properties of the modified ribonucleoside(s). (Gene Ontology, GO_0016553)
Link: http://amigo.geneontology.org/amigo/term/GO:0016553
Set type: biological process
Association: gene-biological process associations from curated gene annotations
Measurement: association by literature curation

Genes (17):
A1CF, ADAD1, ADAD2, ADAR, ADARB1, ADARB2, AICDA, APOBEC1, APOBEC2, APOBEC3A_B, APOBEC3B, APOBEC3C, APOBEC3D, APOBEC3F, APOBEC3G, APOBEC3H, RBM47
